Transcription factor: POU2F3 (POU class 2 homeobox 3)
Species: Homo sapiens
Database: ChEA3 tissue library, retina
Content: genes co-expressed with the factor in samples of this tissue

Co-expressed genes (300):
MTND5P6, RPL5P21, MTATP6P3, MTND5P30, MTATP6P2, SLAMF1, RP11-118E9.1, HPSE2, MTCYBP24, MTND4LP20, RP11-1217F2.9, MTCO1P45, MTATP6P23, MROH3P, CYP4F22, CIITA, ARMC3, CCL3L3, MTATP6P9, OFD1P15Y, AOX3P, MTND3P20, AC069542.1, ZNF733P, RP11-38O23.4,
MTCO1P46, OR9G9, RP11-44K6.5, RP11-72K17.2, TTTY25P, MTND6P19, PRY, MTND5P18, RP11-294C11.10, PRY2, MTND4LP30, AQP7, KIR3DL2, RP11-702C7.2, CHIT1, FCGR3B, MTATP6P11, AIRE, ADGRG4, MTND5P33, SPATA31C2, PLCXD3, MTCYBP1, MTND4P14, SLC26A9,
CD300E, SULT1C2P2, BSND, MTCYBP13, OFD1P10Y, MTND6P9, ZNF773, MTND6P24, AL360294.1, OR6U2P, FAM197Y3, CXCR2, MLIP, HYPK, RP11-231P20.2, OR7C2, RP11-1217F2.18, NLRP13, VNN1, CLEC4M, CLNK, TACR2, C8B, CLEC12A, HNRNPH1P1,
SLC22A2, RP11-567M21.3, MTND2P19, MUC7, MS4A6A, CD38, ATXN3, CR1, LY9, TRAF3IP3, AOX2P, RP11-925D8.3, C13orf42, RP4-576H24.2, VSIG1, SPAAR, MTCYBP29, CYP4A22, RP3-522P13.2, OR1E3, ADAM3A, SPDYE4, CYP2C58P, SIDT1, NXPE1,
CYP2G2P, UTS2B, SLAMF6, MTCYBP20, TMEM154, MTND4P35, SDR42E1, AC130464.1, OR9H1, MYOM3, MTCYBP19, OR8S1, MTCYBP28, CATSPERG, CTD-2311M21.2, NPB, MS4A14, LYZ, IL10RA, RP11-597D13.7, TUBB4BP4, LRRK1, GADL1, OR10K1, SPATA31D1,
NPAP1, MTND4P18, LPA, AC009541.1, RP11-1217F2.17, MTND6P25, RP11-375A20.1, SLC12A1, FCAR, CASP10, MTATP6P14, CEACAM8, SLC25A53, RASGRP4, AC008565.1, MTND5P25, HLA-DMB, PTGR1, RP11-521C20.1, UBE2U, CR2, CYP11A1, GCSAML, HRG, OR7A17,
RPL39L, CLN8, AC090960.1, MTCO1P6, CTD-2370N5.3, TCF23, SFTPB, SERPINA7, MTND5P13, TMC1, RAET1M, SIGLEC5, DGAT2L6, SCIN, HNRNPA3P15, USP17L6P, SEPHS1P1, HLA-L, JAML, TRBV15, RP1-274L7.4, MYO1A, FMO6P, CATSPER2, ABHD12B,
ADGRE2, ALOX12P2, MS4A18, PLB1, OR52N3P, ZSCAN5A, HOATZ, TESPA1, RP11-417J1.3, RP11-93M12.1, RP11-1299A16.1, OR10W1, FOXL2NB, AC114783.1, MTCO1P23, RP11-113C12.4, MTND5P10, BPIFA1, RAB9AP5, LILRB3, CPO, DNAI4, SLC52A1, OR56B1, IGHV3-41,
TXK, MTND6P8, GAB3, SLC22A24, MTND3P22, GAPT, OR7E1P, LGALS17A, KIR3DL1, SACK1F, MTCO3P41, FCGR1BP, HSD3B2, RP4-809F18.1, MTCO3P8, C12orf76, RP11-169L17.3, ANKRD36BP2, FGD5P1, AKR1B15, RP11-210L7.1, POTEB, MTND1P31, CDY3P, HYAL4,
GYPA, RP11-104H15.12, CSF2RA, MTND2P13, FGD2, RP11-1E11.2, SCGB3A2, PCSK5, IL40, BIN2, FBXL2, NADSYN1, SIRPB1, LILRB4, EVI2B, LIMS3, MUC12, TAS2R16, ITGAX, HHLA1, INSL4, MTATP6P18, FYB1, ANP32CP, CCDC169,
RP11-455G16.1, OR8B4, LBP, RP11-508N22.9, RNASE13, ZKSCAN3, MAB21L3, MUC3A, AKR1C7P, SNRPGP20, AGBL4, OR7E41P, RP11-193H5.8, WHAMMP3, MAS1, SLC17A1, MUC16, DCAF4L2, RP11-79J24.1, CTD-3145H4.1, GABRP, KCNK18, HNRNPCP9, PRORY, ASS1P4,
CCDC125, ELOC, KLKP1, SLFN12L, IYD, SPTLC3, ALG3P1, RP11-536C10.3, HTR3C, CYP8B1, RP11-609L3.2, SMIM31, RP5-1033H2.1, RP11-795A2.3, PATE4, IGFL4, OR10J4, CFAP107, KCNE4, RP11-216M21.9, MYL6P5, UPK1A, KCNV1, ATP8B5P, INO80C
